Relations of Homo sapiens SEMA6A in MSigDB transcription factor motif sets, through Pathway Commons

SEMA6A has its expression controlled by CEBPG; CUX1; DBP; E2F1; E2F4; FOXA1; FOXO4; GATA1; HNF4A; ITGAL; LEF1; LHX3; LMO2; MECOM; MEF2A; NF1; PAX4; PITX2; POU2F1; SOX5; SP1; TCF3; TFDP1; TFDP2; ZBTB14.